Gene-disease associations from all sources, text mining included, DisGeNET
Organism: Homo sapiens

Spontaneous Ocular Nystagmus: RPGRIP1
Spontaneous Perforation: RBPMS
Spontaneous intracranial hemorrhage: F5
Spontaneous neonatal pneumothorax: SFTPB, ADAMTS2
Spontaneous pain sensation: PMP22
Spontaneous rupture of the globe: PLOD1
Sporadic Gastric Adenocarcinoma: MSH2
Sporadic adult-onset ataxia of unknown etiology: PDYN, FXN, ATXN2
Sporadic olivopontocerebellar atrophy: ITPR1, ITPR3, SYP
Sporadic porphyria cutanea tarda: HFE, UROD, CYP1A2, TFRC
Sporadic primary pulmonary hypertension: BMPR2, ACVRL1, SLPI, TGFB1
Sporothrix schenckii Infection: NLRP3
Spotted Fever Group Rickettsiosis: CS, FGFR1, CXCL2, HSPD1, INSRR
Spotty hyperpigmentation: BLM, BANF1, CRIPT, FERMT1, SRD5A3
Sprue-like enteropathy: AGT
Squamous cell (epidermoid) carcinoma: FGFR1
Squamous cell breast carcinoma: ERBB2, TNFSF10
Squamous cell carcinoma of colon: SOX2
Squamous cell carcinoma of the nasal cavity: EGFR
Squamous cell carcinoma of trachea: BRAF, ERBB2, PDGFRA, PIK3CA
Squamous cell carcinoma of vagina: CDKN2A
Squamous cell carcinoma, microinvasive: TP53
Squamous cell metaplasia: AKT1, CTNNB1, PTEN, HSP90B1
Squamous epithelial hyperplasia: CASP8
Squamous metaplasia of cervix: CDKN2A, H3P10
Squamous odontogenic tumor: AMBN, NOTCH1
Square pelvis bone: ERCC8, ERCC6, TRIP11, B3GLCT
Staccato cry: TSPYL1
Stage 0 Colon Cancer AJCC v6 and v7: CEACAM5
Stage 0 Gastric Cancer AJCC v6 and v7: HTC2
Stage 0 Lung Adenocarcinoma AJCC v6 and v7: CLDN10, CLDN1
Stage 0 Lung Cancer AJCC v6 and v7: GDNF, BRF2
Stage 0a Bladder Urothelial Carcinoma AJCC v6 and v7: FGFR3, PIK3CA
Stage 0is Bladder Urothelial Carcinoma AJCC v6 and v7: TP53, EGFR, KRT20
Stage A Chronic Lymphocytic Leukemia: FCER2, IGHV3-52, LOC102723407, LOC102724971
Stage D heart failure: SLC5A2
Stage I Colon Cancer AJCC v6 and v7: CEACAM5, MIR29A
Stage I Colon Cancer AJCC v8: CEACAM5, MIR29A
Stage I Colon Carcinoma: CEACAM5, MIR29A
Stage I Colorectal Cancer AJCC v6 and v7: PIK3CA
